Organism: Homo sapiens
Source: Rat Genome Database disease ontology annotations
Evidence codes: IAGP association of genotype and phenotype

Genes annotated directly (1):
- AGTPBP1 (ATP/GTP binding carboxypeptidase 1): IAGP from ClinVar; IAGP from OMIM; IAGP from ClinVar PMID:25741868

Disease: Childhood-Onset Neurodegeneration with Cerebellar Atrophy
Identifier: DOID:9000084
Synonyms: AGTPBP1-related disorder; CONDCA
Parent terms: is a neurodegenerative disease
